glyoxal metabolic process
Macaca mulatta, Gene Ontology annotations

The chemical reactions and pathways involving glyoxal.

Identifier: GO:1903189
Synonyms: glyoxal metabolism
Parent terms: is a aldehyde metabolic process
Aspect: biological process
Evidence codes: IBA biological aspect of ancestor; IEA electronic annotation

Genes annotated directly (1):
- PARK7 (Parkinsonism associated deglycase): involved in, IBA; IEA
